Set: mitotic cell cycle process
Species: Homo sapiens
Database: Harmonizome dataset GO Biological Process Annotations 2015
Description: A process that is part of the mitotic cell cycle. (Gene Ontology, GO_1903047)
Link: http://amigo.geneontology.org/amigo/term/GO:1903047
Set type: biological process

Genes (691):
RAD17, EIF4E, PSMC5, ZPR1, BECN1, POM121, GFI1, CDC7, PSMD13, TTC28, TPR, CUL5, TIMELESS, BUB3, PSMB10, TAF2, CEP78, XPC, PIDD1, BRSK2, STIL, JTB, KIF3B, SKP2, IER3,
KIF2C, PSMD4, INSC, SPC25, E2F4, RFWD3, TUBA4A, LZTS2, AKAP9, ABL1, NUP210, NPAT, MSH2, USP16, KIF25, KIF20B, ANAPC5, NCAPD2, KMT5A, PTEN, ARL8A, GML, EML1, NEK6, MCM3,
CSNK1A1, CSNK2A2, RAN, MAD1L1, FBXW5, CDK11A, RRM2, ORC4, LRRCC1, CKS1B, CCNB1, KLF11, HAUS5, CUL2, SACK1D, CLASP2, PSMA2, FBXO31, UBC, PRCC, LIN52, RHOU, CHAMP1, SDCCAG8, KLHL22,
NLRC4, YEATS4, ANAPC13, PSMA5, PLK4, CDK1, SPDYA, PBRM1, SPICE1, TOP2A, NUP43, PLK5, GPSM2, ACVR1, BUB1, MAPRE3, DCLRE1A, BUB1B, NUP160, DCTN6, ITGB3BP, BBS4, MAU2, PSMB8, DLG1,
CEP55, RB1, MAP10, MDC1, DLGAP5, PLK1, KHDRBS1, TUBB4A, PPP2R2A, TUBB4B, RNF8, CDC23, MYB, PSMB7, NCAPD3, PML, INHBA, CUL4A, HEPACAM2, CCNA1, EML4, PPP3CA, BIRC6, TRRAP, FLNA,
RPS6KB1, PSMC1, BTRC, MAD2L2, CEP131, PTPA, TICRR, TPX2, MUC1, SMC1A, MIS12, NEK3, CENPF, CHMP7, CHMP4A, HINFP, PSMA1, ORC3, HSP90AA1, WEE1, ANAPC16, IQGAP3, ZC3HC1, BIN3, UBE2S,
KIF2B, CETN1, KIF15, PLK3, CHFR, YWHAG, POLA1, KIF11, TUBB, MCM5, GEM, HMGA2, DNM2, CHMP4B, MBD4, KNSTRN, SPTBN1, NUP37, KIFC1, NAA50, CEP164, PAX6, BLM, PSMB9, NFATC1,
INTS13, USP17L2, NUP107, PSMC6, TUBGCP6, MCM6, PSMD2, ORC5, BOD1, PSMB1, PSMD8, CUL7, SGO1, STAG1, PLCB1, ANAPC4, YWHAE, KAT14, HRAS, SIRT2, NABP2, CHMP4C, KIF23, ORC1, SETDB2,
HUS1, TPD52L1, USP37, CEP63, C10orf90, NUP88, KIF18B, SEH1L, CDC16, MIS18A, MYBL2, CEP76, RAE1, HAUS7, KLHL42, RPA4, BRD4, PSMB3, BCL2L1, NUP188, NAIP, TRIOBP, TUBGCP2, PSMD1, CEP135,
PKMYT1, EP300, CSNK2A1, PPP2R1A, RPA2, PSME3, ZWINT, SEPTIN2, CUL1, SYF2, PCNT, PSME2, ACTR1A, RPS27A, GPR132, NUP54, ALMS1, NUP85, USP8, CCNB2, TOP2B, PDCD6IP, SKA3, AJUBA, TXNL4A,
PSMC3, OIP5, RHOA, MCM4, CHEK2, CRLF3, PSMD3, AURKC, SNX9, ODF2, REEP4, GSPT1, TP63, DYNLT1, PSMA8, TIPIN, CCNA2, PRKDC, RAB11A, CHMP1A, CCP110, TYMS, NUP98, PPM1D, SNX33,
EPS8, NUMA1, PLK2, ANAPC15, ZWILCH, CDC25A, ANAPC10, PSMG2, SEPTIN7, ANK3, PSMC4, CCNG2, LATS1, CDKN1A, AAAS, MRE11, CDC25C, CDK6, PPP2R2D, SMC3, PSRC1, PHF13, RCC1, CDK11B, ANAPC7,
CDK14, PPP1R12A, MELK, CNTRL, CTDP1, PPAT, UBE2D1, ANAPC1, CCNE1, RPA3, WEE2, RUVBL1, CHMP6, CEP41, USH1C, RPS3, NDE1, ANAPC2, CDK2, ANLN, CSNK1D, CDCA5, NSMCE2, POLE2, PBK,
CTDNEP1, CHMP2B, BORA, SIRT7, RGS14, NUP155, NEK4, CPAP, FGF10, CD2AP, NUP35, HELLS, VPS4A, BCAT1, UBE2I, STAMBP, CHEK1, SPRY1, HAUS1, CDT1, NUP133, TUBA1A, PSMA3, NCAPH, MAD2L1BP,
ARHGEF10, BIRC8, MDM2, ENSA, PSMB6, CDC25B, SMC4, CDKN2A, CDKN3, SETMAR, CEP43, ORC2, EIF4EBP1, CCNY, PSMC2, TADA3, ID4, KIF20A, TP53, LMLN, CEP290, NUSAP1, CENPC, CDKN1B, CDK4,
SKP1, RPA1, TFDP1, STRA13, MCM10, RASA1, REEP3, SPRY2, GTPBP8, AURKA, SSNA1, NAE1, PRC1, ZNF207, RBBP8, NUDC, ACTR8, PSME4, LPIN1, CDK7, FZR1, CDCA3, E2F7, PPP6C, SOX4,
DYNLT3, PPP1R12B, NEK11, SUGT1, HAUS3, CHMP1B, USP44, DBF4, FBXL15, CDKN2D, SBDS, POLA2, NUP50, EYA1, TUBGCP3, DAXX, PSMA6, CEP126, NCAPG2, ZNF830, VPS4B, WAPL, DIS3L2, AKAP8, NUP42,
PRIM2, KIF4A, DYNC1H1, ZNRD2, VCPIP1, NOLC1, CAMK2G, CDKN2B, RCC2, LIN37, LIN54, CLSPN, STAG2, BACH1, KATNA1, SFI1, ZW10, FBXO5, NUP153, CDKN2C, NEDD1, HASPIN, RRS1, ERCC6L, FOXN3,
WNT9A, PCM1, DCTN3, PAFAH1B1, PPP5C, TUBG2, FIGN, MCM2, CIT, PSMB11, DHFR, TNKS, ESPL1, CENPT, PHF8, PSMA7, WASL, INO80, CDCA8, MAP2K1, CAMK2A, SPAG5, HUS1B, BIRC3, CENPA,
CETN2, CENPN, GIGYF2, CCNF, PINX1, PSME1, RBBP4, WNT10B, MITD1, CDC27, OFD1, ACVR1B, E2F1, HAUS2, CDK3, PSMD9, FOXO4, CKAP2, CENPW, LIN9, HAUS4, CCNH, CUL3, CRADD, HAUS8,
MAP9, PSMF1, ID2, PRKCB, BIRC5, SKA2, TUBGCP5, NIPBL, TUBB3, PSMD11, KLHL21, CETN3, NUP58, TEX14, MAPRE2, NCAPG, SMARCB1, CEP70, NEK1, POLE, ORC6, SPDL1, CLTC, NES, PTTG1,
KATNB1, CEP250, SPC24, RPS27L, DYNC1I2, INCENP, TENT4A, DSN1, NABP1, AURKB, SUN2, UBE2E1, TERF1, ATF2, CENPV, KIF14, UBA52, SKA1, MAD2L1, SMC2, CDK5RAP3, NUF2, TGFB1, NINL, MCM7,
ARPP19, PSMD14, RANBP2, PSMD5, PSMB4, PSMA4, OPTN, UBB, TAOK3, BANF1, BIRC2, SNX18, ANKLE2, KNTC1, NDC80, CLTCL1, DYNLL1, TRIAP1, PRKACA, GTSE1, EMD, CACUL1, PSMB2, DSCC1, PDS5B,
MIS18BP1, MAPRE1, CEP152, KIF18A, CENPE, FBXL7, PDS5A, CDC20, TTK, NEK9, RPS6, TENT4B, TUBGCP4, RACGAP1, NEK2, NDEL1, CDC34, FOXM1, BOD1L2, LATS2, CASP2, HAUS6, PSMD12, RAB8A, CCNG1,
CDCA2, ANAPC11, CCNK, HTT, POGZ, TXNL4B, CHMP2A, FSD1, CLASP1, CAMK2B, KIF22, NEDD9, ARHGEF2, ATM, FBXW11, PIM2, NUP205, NUP62, CEP57, CCNE2, CDK5RAP2, ITGB1, E4F1, MCM8, UBE2C,
DCTN1, NSL1, PRIM1, XIAP, NBN, MNAT1, MISP, NSUN2, CEP72, PSMD6, KDM8, TUBG1, CFL1, RAD9A, HGF, RECQL5, MASTL, KLHL9, PCNA, NUP214, KIF2A, RAD21, PIMREG, DCTN2, KIF4B,
TRIM71, TTYH1, TFDP3, STMN1, DYNC1LI1, KLHL13, MAP4, MYH10, PPP1CB, PPP2CA, APC, CKAP5, CNEP1R1, CHMP5, TP73, PSMD7, MPLKIP, PSMD10, SMC5, COP1, ASPM, KNL1, PRKCA, LMNA, VRK1,
BIRC7, NUP93, PSMB5, CDC6, PRKAR2B, CDC26, MCMBP, CLIP1, CCND1, E2F6, TTN, INTS3, ABCB1, CDC45, CNTROB, USP9X
